# negative regulation of microvillus assembly

Organism: Homo sapiens
Source: Gene Ontology annotations
Aspect: biological process
Evidence codes: IMP mutant phenotype

Any process that stops, prevents or reduces the frequency, rate or extent of microvillus assembly.

Genes annotated directly (1):
- RAP1GAP (RAP1 GTPase activating protein): involved in, IMP (occurs in intestinal epithelial cell) PMID:22797597

Identifier: GO:1903697
Synonyms: down regulation of microvillus assembly; down-regulation of microvillus assembly; downregulation of microvillus assembly
Parent terms: is a regulation of microvillus assembly; is a negative regulation of plasma membrane bounded cell projection assembly
Regulates: negatively regulates microvillus assembly
